# PMC3075710__F3

Organism: Homo sapiens
Source: Harmonizome dataset PFOCR Pathway Figure Associations 2024
Set type: pathway
Association: protein-pathway associations extracted from figures in published literature
Measurement: association by literature curation

Regulated fatty acid synthesis and metabolism during cell differentiation (Pathway Figure Optical Character Recognition, )

Genes (9):
ACSL4, ACSL5, C2, C6, CERS2, FABP4, FABP5, PCNA, TG

Study: PMC3075710
Link: https://pfocr.wikipathways.org/figures/PMC3075710__F3.html
